GO term: regulation of postsynaptic neurotransmitter receptor diffusion trapping
Species: Rattus norvegicus
Database: Gene Ontology annotations
Description: Any process that modulates the frequency, rate or extent of postsynaptic neurotransmitter receptor diffusion trapping.
Identifier: GO:0150054
Parent terms: is a regulation of cellular localization; is a regulation of biological quality; is a regulation of receptor localization to synapse
Regulates: regulates postsynaptic neurotransmitter receptor diffusion trapping
Aspect: biological process
Evidence codes: EXP inferred from experiment; IDA direct assay; IEA electronic annotation; IEP expression pattern; ISO sequence orthology

Genes annotated directly (5):
- Itgb1 (integrin subunit beta 1): involved in, EXP (occurs in glycinergic synapse; occurs in spinal cord) PMID:20935643; IDA (occurs in glycinergic synapse; occurs in spinal cord) PMID:20935643; IEA
- Itgb3 (integrin subunit beta 3): involved in, EXP (occurs in glycinergic synapse; occurs in spinal cord) PMID:20935643; IDA (occurs in glycinergic synapse; occurs in spinal cord) PMID:20935643; IEA
- Mmp9 (matrix metallopeptidase 9): involved in, IDA (occurs in glutamatergic synapse; occurs in hippocampal formation) PMID:19420267
- Rdx (radixin): involved in, IEA; ISO
- Zdhhc2 (zDHHC palmitoyltransferase 2): involved in, EXP (occurs in glutamatergic synapse; occurs in hippocampal formation) PMID:19596852; IDA (occurs in glutamatergic synapse; occurs in hippocampal formation) PMID:19596852; IEP (occurs in glutamatergic synapse; occurs in hippocampal formation) PMID:19596852
